Set: Vacuolar proton-transporting V-type ATPase complex
Species: Homo sapiens
Database: Enrichr library Jensen COMPARTMENTS
Set type: proteins located in a subcellular compartment
Resource: http://compartments.jensenlab.org/

Genes (15):
ATP6V0A1, ATP6V0A2, ATP6V0A4, ATP6V0B, ATP6V0C, ATP6V0D1, ATP6V0D2, ATP6V1B1, ATP6V1C1, ATP6V1C2, ATP6V1G1, ATP6V1G2, ATP6V1G3, ATP6V1H, TCIRG1
